GO term: oxidative RNA demethylation
Species: Escherichia coli K-12
Database: Gene Ontology annotations
Description: The removal of the methyl group from one or more nucleotides within an RNA molecule involving oxidation (i.e. electron loss) of one or more atoms.
Identifier: GO:0035513
Parent terms: is a RNA modification; is a oxidative demethylation
Aspect: biological process
Evidence codes: IBA biological aspect of ancestor

Genes annotated directly (1):
- alkB (DNA oxidative demethylase): involved in, IBA
